# Deafness

Organism: Homo sapiens
Source: Harmonizome dataset DisGeNET Gene-Disease Associations
Set type: disease
Association: gene-disease associations curated from genetic association studies
Measurement: genetic association by data aggregation from genome-wide association and other genetic association studies

An inherited or acquired condition characterized by a partial or complete loss of hearing in one or both ears. The level of impairment varies from a mild but important loss of sensitivity to a total loss of hearing.. An inherited or acquired condition characterized by the complete loss of the ability to hear from one or both ears.|A partial or complete loss o f hearing in one or both ears; the level of impairment varies from a mild but important loss of sensitivity to a total loss of hearing. (Experimental Factor Ontology, EFO_0001063)

Genes (165):
ACTG1, ADCY1, AIFM1, AK2, ANAPC15, ANK1, ATP2B2, ATP6V1B1, ATP6V1B2, ATP8A2, BCAP31, BDNF, C10orf105, CABP2, CACNA1D, CAPG, CATSPER2, CCDC50, CD164, CDC14A, CDH23, CDKL5, CEACAM16, CIB1, CIB2,
CKMT1B, CLDN14, CLIC5, COCH, COL11A2, COL4A6, CRYM, CYP2C18, CYP2C19, CYP2C9, DCDC2, DIABLO, DIAPH1, DIAPH3, DMXL2, DNMT1, DSPP, ELMOD3, ENPP1, EPB41L4B, EPS8, EPS8L2, ESPN, ESRP1, ESRRB,
EYA4, FER, FGF3, FOLR1, FOXI1, GAB1, GIPC3, GJA1, GJB2, GJB3, GJB6, GPRASP2, GRHL2, GRXCR1, GRXCR2, GSDME, HGF, HLA-B, HOMER2, HOXA1, ILDR1, JAG1, KARS1, KCNJ10, KCNQ4,
KITLG, KTN1, LCT, LHFPL5, LOXHD1, LRTOMT, MAMLD1, MARVELD2, MCM2, MET, MITF, MPZL2, MSRB3, MT-CO1, MYH14, MYH9, MYO15A, MYO1A, MYO1C, MYO3A, MYO6, MYO7A, NEUROG1, NLRP3, NT5E,
NUP42, OSBPL2, OTOA, OTOF, OTOG, OTOGL, P2RX2, PAX3, PCDH15, PDE1C, PDZD7, PEX1, PEX26, PEX6, PJVK, PNPT1, POLD1, POU3F4, POU4F3, PPARG, PRPS1, PTPRQ, RDX, RENBP, REST,
RIPOR2, ROR1, S1PR2, SERAC1, SERPINB6, SIX1, SLC17A8, SLC22A4, SLC26A3, SLC26A4, SLC26A5, SLC44A4, SLITRK6, SMAD4, SMIM12, SMPX, SMUG1, STRC, SYNE4, TBC1D24, TECTA, TFF1, TMC1, TMEM132E, TMIE,
TMPRSS3, TMTC2, TNC, TPRN, TRIO, TRIOBP, TRMU, TRPV4, TSPEAR, UBASH3A, USH1C, WBP2, WFS1, WHRN, WNT10A

Link: https://www.disgenet.org/browser/0/1/0/C0751068
